Organism: Homo sapiens
Source: TISSUES (Jensen lab), knowledge channel; confidence from 1 to 5
Aspect: BrendaTissueOBO

Genes annotated directly: confidence 4, UniProtKB-RC (357):
A8K613_HUMAN, ABCA12, ABCA4, ABCC5, ABCG1, ABLIM1, ACADS, ACOX1, ACSL4, ADCY6, ADGRG4, AGRN, AIPL1, AK1, ALDH4A1, ANK2, ANKRD33, ANO2, AOC2, AQP1, ARL1, ARL4D, ARMCX3, ARMS2, ARR3,
ATG3, ATOH8, ATP1A1, ATP1B1, ATP1B2, ATP5F1A, B2M, BCO1, BLOC1S5, BSG, CABP1, CABP2, CABP4, CABP5, CACNA1F, CACNA2D4, CALN1, CAPZA2, CAPZB, CBFA2T2, CCDC14, CD44, CDH23, CDK5RAP2, CDS1,
CDS2, CERKL, CHD1L, CHM, CHN1, CHRNA7, CHURC1-FNTB, CISD2, CLCN3, CLCN4, CLRN1, CLTB, CLUL1, CNGA1, CNGB1, CNGB3, CNTNAP2, COG2, CPA6, CPLX4, CRB1, CRB2, CRB3, CREBRF, CRX,
CRYM, CYP26B1, CYP4V2, DACH1, DCUN1D4, DDX51, DGKI, DHRS3, DHRS7, DHRS9, DLG2, DMD, DNAJC16, DPYSL4, DRD2, DST, DYNC2H1, ECH1, ECM2, EFR3A, EGFLAM, ELF3, ELOVL4, EMC8, EML5,
ENO1, ENO2, ENTREP2, EPB41L2, EPHA5, ESRRG, EYA3, F2RL2, FABP7, FADS1, FAIM, FAM161A, FBXO44, FERRY3, FGF11, FGF12, FGF13, FGF14, FKBP8, FMN1, FN1, FNTA, FNTB, FOSL2, FRMPD1,
FRMPD2, FZD5, G6PC2, GABRR1, GABRR2, GALR3, GBP6, GDI1, GLUD2, GLUL, GNA11, GNAT1, GNAT2, GNGT2, GOLGB1, GON4L, GPN3, GPR143, GPR152, GPR155, GPR75, GRIK1, GRIPAP1, GRK1, GRK7,
GUCA1A, GUCA1C, GUCY2D, GUCY2F, GUK1, H3-3A, H3-3B, HLX, HSD17B11, HSD17B14, HTT, ICE1, IGFBP2, IMPG1, INTS3, IRF3, ISLR, KCNQ4, KCNQ5, KCTD16, KHDRBS3, KIF13A, KIF1A, KIF3A, KIFC3,
LGALS12, LRIT1, LRIT2, LRP12, LYSMD3, MAK, MEGF10, MFGE8, MIER1, MPP3, MPP4, MRPL22, MRPS5, MSMO1, MTA2, MTNR1B, MTREX, MTX3, MYO1F, MYO7A, MYOC, MYRIP, NAA40, NDP, NDUFA5,
NEFM, NELFE, NETO1, NEUROD1, NOS1, NOS2, NOTCH2NLA, NPR1, NPVF, NRL, NUB1, NUCLEOLIN, NUDT21, NUDT4, NXNL1, OLFML2A, OLFML2B, OPN1LW, OPN1MW2, OPN1SW, OPTC, ORMDL1, OTX2, PACSIN2, PAICS,
PCDH15, PCP4, PDAP1, PDC, PDE6B, PDE6C, PDE6G, PDE6H, PEX7, PHC2, PHLPP2, PHYHIPL, PKD2L1, PKM, PLCB4, PLEKHB1, POGZ, PORCN, POU4F1, POU4F2, POU6F2, PPEF1, PPEF2, PPP1R3C, PPP2R5C,
PPP2R5E, PRDM2, PRKACB, PRKN, PTBP2, PTH2R, PXMP2, RAB27A, RAI14, RALB, RASSF2, RAX, RCVRN, RDH10, RDH11, RDH8, RDX, RGMA, RGPD4, RGR, RGS16, RGS20, RGS9, RHO, RHOA,
RHOC, RIPPLY3, RIT1, ROM1, RORA, RORB, RP1, RP1L1, RPE65, RPGR, RPGRIP1, RPL9, RPS24, RRAD, RRH, RS1, RTBDN, RTN3, SAG, SCAND3, SCAPER, SEC16B, SERPINI1, SETX, SFRP5,
SGCD, SHROOM2, SIAH1, SIX3, SLC1A7, SLC24A1, SLC24A2, SLC24A5, SLC25A24, SLC35A5, SLC4A7, SLC6A6, SOX2, SPRR3, SPTBN5, SRRM2, STAG2, STAU2, STIM2, STRAP, SYNPR, TAFA2, TBPL1, TEF, TEN1,
TGFBR3L, THBS3, TMEM169, TMEM215, TMEM50B, TMOD2, TMPRSS3, TOMM40L, TTR, TUBA1A, TULP1, UNC119, USF3, USP10, USP11, USP9X, USP9Y, VCAM1, VCL, VEGFA, VEZT, VPS36, VSX1, WDR48, WDR75,
ZC3H11A, ZNF385A, ZNF568, ZNF571, ZNF664, ZNF793, ZNF808

Term: retina
The sensory membrane that lines the eye, is composed of several layers including one containing the rods and cones, and functions as the immediate instrument of vision by receiving the image formed by the lens and converting it into chemical and nervous signals which reach the brain by way of the optic nerve.
Identifier: BTO:0001175
Parent terms: part of eye
Child terms with annotated genes: neural retina (2); photoreceptor cell (4); retinal pigment epithelium (23)
